actin polymerization or depolymerization
Canis lupus familiaris, Gene Ontology annotations

Assembly or disassembly of actin filaments by the addition or removal of actin monomers from a filament.

Identifier: GO:0008154
Parent terms: is a actin filament organization
Child terms with annotated genes: actin filament polymerization (24); actin filament depolymerization (16)
Aspect: biological process
Evidence codes: IBA biological aspect of ancestor; IEA electronic annotation; ISS sequence or structural similarity

Genes annotated directly (3):
- A0A8I3RV69: involved in, IBA
- GHRL (ghrelin and obestatin prepropeptide): involved in, ISS; IEA
- VASP (vasodilator stimulated phosphoprotein): involved in, IEA; IBA

Genes annotated directly: involved in, IEA (5):
CAPG, ENAH, EVL, GSN, VILL

Genes annotated directly: involved in, IBA; IEA (5):
AVIL, FLII, SCIN, SVIL, VIL1

Further genes annotated to more specific terms (38):
SPIRE1, DIAPH1, PSTPIP2, A0A8I3NVG1, COBL, A0A8I3PSU8, MICAL1, DIAPH3, FAM107A, FHDC1, MICAL3, A0A8I3NK35, AIF1, CATIP, TWF1, WASHC5, DSTN, WASHC3, A0A8I3PV60, A0A8I3PC87, A0A8I3RZD0, LMOD2, MICAL2, SPIRE2, WAS,
LOC102154266, CFL1, DIAPH2, ARPC2, PSTPIP1, LOC102153978, MSRB2, TTC17, ARPC4, TWF2, WDR1, CFL2, MSRB1
